# SKNAS

Organism: Homo sapiens
Source: Harmonizome dataset DepMap CRISPR Gene Dependency
Set type: cell line
Association: gene-cell line associations by sensitivity of cell line to gene knockdown
Measurement: relative cell proliferation

Neuroblastoma cell line (Cancer Dependency Map)

Genes (230):
FOXR2, PARVB, HAND2, CEP120, PHOX2B, AAR2, TBC1D31, AGPAT1, KIFC3, ISL1, FRG2B, FBXL19, MLLT1, SAFB2, PRR12, BMI1, IGF2BP3, KIF19, MLF2, STX12, CBX4, NCDN, WRAP73, TMPRSS9, HBS1L,
CSK, UBOX5, COL13A1, HDAC8, CEP295, QTGAL, NRAS, DLGAP5, SKIC2, SPICE1, HDAC2, FRA10AC1, CSNK1D, KCTD2, UBE3D, CLK3, MED13, OR8B8, ZBTB2, TNFAIP2, PHC2, OTOP3, INF2, OR10T2, HHIPL1,
ADGRG2, HDAC6, TTC14, PADI4, NKAPD1, FOXK2, OR2B3, SCAF4, DYNC1LI2, RPL41, STAG1, XPC, CEP152, CCDC71L, DPEP3, OR5AS1, FZR1, NSRP1, ATAD5, HMGXB3, PCNT, WRAP53, GTSE1, TXNDC17, GRIN2C,
PPP1R13L, CANT1, PPP4R3A, PRR23B, CCDC77, AVEN, CEP135, PIGB, CBX8, ATAD3B, DPH5, BRPF1, DOLPP1, CD300E, ATP2B1, GAS2L1, ARMC6, KRT7, EHMT1, KPLCE, UVRAG, SKIC3, LDB1, RBM33, PLOD1,
ZNF683, CDK13, RBM15, OR2V1, KDM4A, SHOC2, TMC8, CISD1, OTUD6B, TDP2, LAMTOR1, CNPY2, TTLL2, COP1, WDR17, SLC12A2, TBC1D2B, CCER1, CCAR2, CENPO, OR6C2, TMEM235, STT3A, DPH6, DNAJC2,
MBIP, ANAPC13, PDE9A, CMTM4, USH1G, PCYOX1, DPH2, PLAGL2, PREX2, TTLL5, LENEP, ROPN1, PCDHGA12, BHLHE23, PRMT6, ADAT2, DPH1, DPH7, SOCS3, FURIN, PRKD2, PRKAG3, ZRANB2, COX4I2, ASH1L,
CDIN1, IRS2, XCL1, MESP2, ENPP7, DET1, EED, CPNE4, PRAMEF4, CIC, HOXC12, TNN, OXSM, IGF1R, THRAP3, BEST2, MICAL3, OR6N2, HOXD12, MSRB1, SLC16A5, MORF4L2, EMC6, NIPBL, KDSR,
VAT1L, UNC45A, GADD45A, VEZF1, C1D, SIVA1, GLMN, TRIM42, CILP2, CD7, CTRB1, DCTN1, CKB, ZC3H4, CHST13, DRC5, TADA3, LIN7A, MAFG, DIDO1, EHMT2, PCDHGA1, BCAR1, SH3RF1, PPP1R35,
COL5A2, KDM1A, CEP85, PFDN4, CEP55, CCDC12, PHLPP2, TRIT1, PGLS, RBSN, DMRTA2, EME2, SNTN, RAD50, LMNB1, ADAD2, CTC1, TUBD1, RTKN, ASPM, EZH2, TNFRSF10A, UTP14A, TBC1D23, CLEC4F,
OR9K2, GTPBP3, PATZ1, RADIL, WNT1

Link: https://depmap.org/portal/cell_line/ACH-000260
